# abnormal primordial germ cell morphology

Organism: Mus musculus
Source: Mouse Genome Informatics, Mammalian Phenotype annotations of single-gene genotypes

any structural anomaly of a mesodermally-derived, most primitive undifferentiated sex cell, that originates in the allantois and migrates through the hindgut and into the gonadal ridge

Genes whose perturbation gives this phenotype (10):
- Ldb1 (LIM domain binding 1): Ldb1<tm1Lmgd>/Ldb1<tm1Lmgd> PMID:12490556
- Slx4 (SLX4 structure-specific endonuclease subunit): Slx4<tm1a(EUCOMM)Wtsi>/Slx4<tm1a(EUCOMM)Wtsi> PMID:21240276
- Cbfa2t2 (CBFA2/RUNX1 translocation partner 2): Cbfa2t2<em1Dare>/Cbfa2t2<em1Dare> PMID:27281218
- Kit (Kit proto-oncogene receptor tyrosine kinase): Kit<W-e>/Kit<W-e> PMID:8136523
- Zfp296 (zinc finger protein 296): Zfp296<tm1Miya>/Zfp296<tm1Miya> PMID:28963472
- Mad2l2 (MAD2 mitotic arrest deficient-like 2): Mad2l2<tm1.1Mpz>/Mad2l2<tm1.1Mpz> PMID:24009519
- Prdm14 (PR domain containing 14): Prdm14<tm1e(EUCOMM)Wtsi>/Prdm14<tm1e(EUCOMM)Wtsi> PMID:23670199
- Ctdnep1 (CTD nuclear envelope phosphatase 1): Ctdnep1<tm1Ryn>/Ctdnep1<tm1Ryn> PMID:23469192; Ctdnep1<tm2Ryn>/Ctdnep1<tm2Ryn> PMID:23469192
- Bmp8b (bone morphogenetic protein 8b): Bmp8b<tm1Blh>/Bmp8b<tm1Blh> PMID:10894154
- Kitl (kit ligand): Kitl<Sl-39R>/Kitl<Sl-39R> PMID:15917341; Kitl<Sl-d>/Kitl<Sl-d> PMID:15917341; Kitl<Sl-gb>/Kitl<Sl-gb> PMID:15917341

Further genes annotated to more specific terms (23):
Cxcr4, Mcm9, Ddx4, Kif18a, Rest, Fancl, Bmp4, Bcl2l1, Smad5, Pin1, Lin28a, Nanos3, Ror2, Larp7, Prdm1, Zfx, Fancb, Mirc5, Tial1, Brip1, Wnt5a, Faap100, Smad1

Identifier: MP:0008391
Synonyms: abnormal PGC morphology
Parent terms: is a abnormal germ cell morphology
Child terms with annotated genes: decreased primordial germ cell number (29)
